Cell type: epithelial stem cells, small intestine
Species: Homo sapiens
Database: Human Reference Atlas ASCT+B tables
Located in: Epithelium
Organ: small intestine

Protein markers (3):
SOX9 CD34 CD44
